# positive regulation of lamellipodium organization

Organism: Homo sapiens
Source: Gene Ontology annotations
Aspect: biological process
Evidence codes: IDA direct assay; IEA electronic annotation

Any process that activates or increases the frequency, rate or extent of lamellipodium organization.

Genes annotated directly (4):
- AVIL (advillin): involved in, IEA
- CARMIL1 (capping protein regulator and myosin 1 linker 1): involved in, IDA PMID:16054028; IEA
- CARMIL2 (capping protein regulator and myosin 1 linker 2): involved in, IDA PMID:26578515
- VIL1 (villin 1): involved in, IEA

Further genes annotated to more specific terms (30):
- CORO1C (coronin 1C)
- WNT1 (Wnt family member 1)
- ARPC2 (actin related protein 2/3 complex subunit 2)
- AKIRIN1 (akirin 1)
- RAC2 (Rac family small GTPase 2)
- WASF2 (WASP family member 2)
- ACTR3 (actin related protein 3)
- NCKAP1 (NCK associated protein 1)
- CFL1 (cofilin 1)
- MSTN (myostatin)
- PLCE1 (phospholipase C epsilon 1)
- CYFIP1 (cytoplasmic FMR1 interacting protein 1)
- ARHGEF7 (Rho guanine nucleotide exchange factor 7)
- CLRN1 (clarin 1)
- RAC1 (Rac family small GTPase 1)
- OCLN (occludin)
- TWF2 (twinfilin actin binding protein 2)
- ABI2 (abl interactor 2)
- BRK1 (BRICK1 subunit of SCAR/WAVE actin nucleating complex)
- CORO1B (coronin 1B)
- HSP90AA1 (heat shock protein 90 alpha family class A member 1)
- PIK3R1 (phosphoinositide-3-kinase regulatory subunit 1)
- SRC (SRC proto-oncogene, non-receptor tyrosine kinase)
- ENPP2 (ectonucleotide pyrophosphatase/phosphodiesterase 2)
- CDC42 (cell division cycle 42)
- AUTS2 (activator of transcription and developmental regulator AUTS2)
- FSCN1 (fascin actin-bundling protein 1)
- RREB1 (ras responsive element binding protein 1)
- PIK3CA (phosphatidylinositol-4,5-bisphosphate 3-kinase catalytic subunit alpha)
- ACTR2 (actin related protein 2)

Identifier: GO:1902745
Synonyms: up regulation of lamellipodium organization; up-regulation of lamellipodium organization; upregulation of lamellipodium organization
Parent terms: is a positive regulation of cell projection organization; is a regulation of lamellipodium organization
Regulates: positively regulates lamellipodium organization
Child terms with annotated genes: positive regulation of lamellipodium assembly (26); positive regulation of lamellipodium morphogenesis (7)
